Organism: Canis lupus familiaris
Source: Gene Ontology annotations
Aspect: biological process
Evidence codes: IEA electronic annotation

Genes annotated directly (1):
- LARP1 (La ribonucleoprotein 1, translational regulator): involved in, IEA

GO term: cellular response to rapamycin
Any process that results in a change in state or activity of a cell (in terms of movement, secretion, enzyme production, gene expression, etc.) as a result of a rapamycin stimulus.
Identifier: GO:0072752
Parent terms: is a cellular response to ether; is a cellular response to alcohol; is a response to rapamycin; is a cellular response to ketone; is a cellular response to nitrogen compound
